Set: Freeman Sheldon syndrome
Species: Homo sapiens
Database: Enrichr library Rare Diseases GeneRIF ARCHS4 Predictions
Set type: genes associated with a disease
Resource: https://www.ncbi.nlm.nih.gov/gene/about-generif

Genes (200):
ABLIM2, ABRA, AC013461.1, ACHE, ACTA1, ACTN2, ACTN3, ADPRHL1, ADSS1, AGL, ALPK3, AMPD1, ANKRD2, ANKRD23, APOBEC2, ART1, ART3, ASB10, ASB11, ASB15, ASB2, ASB5, ATP1B4, ATP2A1, BIN1,
C10orf71, CA3, CACNA1S, CACNA2D1, CACNB1, CACNG1, CALML6, CAND2, CAP2, CASQ1, CASQ2, CAV3, CAVIN4, CDH15, CFL2, CH17-472G23.4, CHRND, CHRNG, CKM, CKMT2, CLCN1, CLIC5, CMYA5, COQ8A, CORO6,
COX6A2, CSRP3, DCAF6, DES, DHRS7C, DUSP13B, DUSP26, DUSP29, ENO3, FBP2, FBXO40, FHL1, FHL3, FITM1, FXYD1, FYCO1, GAMT, GYS1, HJV, HRC, HSPB2, HSPB2-C11orf52, HSPB6, HSPB8, ITGB1BP2,
JPH1, JPH2, KBTBD12, KCNJ12, KLHL31, KLHL38, KLHL40, KLHL41, LDB3, LMCD1, LMOD2, LRRC14B, LRRC2, LRRC20, LRRC39, MAMSTR, MB, MSS51, MUSTN1, MYADML2, MYBPC1, MYBPC2, MYF6, MYH1, MYH2,
MYH3, MYH7, MYH8, MYL1, MYL11, MYL3, MYLK2, MYO18B, MYOG, MYOM1, MYOM2, MYOM3, MYOT, MYOZ1, MYOZ3, MYPN, NEB, NRAP, NT5C1A, OBSCN, PACSIN3, PDE4DIP, PDLIM3, PEBP4, PERM1,
PFKFB1, PFKM, PGAM2, PGM1, PHKA1, PKIA, PLPP7, POPDC3, PPDPFL, PPP1R3A, PPP1R3C, PPP2R3A, PRKAG3, PROB1, PRR32, PTP4A3, PYGM, RAPSN, RBM24, RP11-451G4.2, RP11-766F14.2, RPL3L, RPL7P3, RTN2, RYR1,
SCN4A, SEMA6C, SGCA, SGCG, SH3BGR, SHISA4, SLC25A4, SLN, SMCO1, SMPX, SMTNL1, SMTNL2, SMYD1, SNTA1, SPEG, SRL, SRPK3, STAC3, STBD1, STYXL2, SVIL, SYNM, SYNPO, SYNPO2L, SYPL2,
TACC2, TBX15, TCAP, TCEA3, TMEM38A, TMEM52, TMOD4, TNNC1, TNNC2, TNNI1, TNNI2, TNNT1, TNNT3, TPM2, TRDN, TRIM54, TTN, TXLNB, UCP3, UNC45B, USP13, VGLL2, WI2-1896O14.1, XIRP2, YIPF7
